ZNF107 (zinc finger protein 107)
Homo sapiens, ChEA3 tissue library, muscle

Content: genes co-expressed with the factor in samples of this tissue

Co-expressed genes (300):
ZNF43 ZNF708 ZNF486 ZNF675 ZNF430 LCN15 ZNF85 ZNF100 ZNF737 ZNF678 ZNF681 ZNF714 ZNF93 ZNF92 CRLF3 ZNF876P CEP78 RP5-1063M23.3 PRAM1 AC017081.1 AC017081.3 RP3-403A15.5 KCNG4 AP005901.1 ESCO2
GGNBP1 GSTCD PIPSL ERICH3 SANBR TBC1D30 AF111168.1 ZNF257 ACOXL ZNF254 GEN1 AL023875.1 AMD1P4 ADAM3A NEK5 ANKRD62 CEP135 ZNF682 PDCD6IPP2 AC073333.1 MRE11 AC109486.1 CIBAR1P2 STMND1 SPATA31C1
UGT2B15 AUNIP PRLHR ZNF626 MED17 TEX10 TAS2R4 USP37 ZNF726 DLEC1 SEC14L6 ZNF736 RP11-52B19.10 ZNF157 ANKRD30B ZNF826P TMEM170A XKR5 PTPN7 TPM4P1 CFHR3 ITGB3BP ZNF141 SKA1 KCNAB3
CTD-2561J22.2 TMEM67 AL136097.1 FFAR1 ZNF624 ANKRD19P RP11-583F2.1 MCM9 TRNT1 MOGAT3 AC010240.2 GPR26 NLRP12 SDR42E1 EEF1A1P25 AP006285.1 AP006285.2 AKR1D1 CEP295 HMGB1P39 ZNF595 BCL2L15 ATAD5 QTRT2 SCLT1
ZNF621 RP11-526A4.1 ZNF208 IZUMO1 DNAH9 AC105339.1 TRAPPC2 ZC3H12B ZNF195 MCM8 SH2D6 PFN1P2 ATP5PDP4 GRAMD4P7 LHFPL5 DDX18 ACKR2 ZNF492 UGT1A1 HERC2P4 MS4A10 COX6B2 SLC60A1 CENPC HSPD1P1
MAP3K15 TYW5 ECT2L NOTO TMEM78 PDE12 TRMT10B ZNF28 ANKS4B CLEC2D ZNF138 CLEC7A SPATA31A7 SDS HMGB1P8 PHLPP2 EEF1A1P4 POTEH AC027612.3 OR4F13P SGK3 PRR19 EEF1A1P19 HSPD1P11 RPL7P11
EEF1A1P14 NDE1P2 KLRK1 FIRRM ZNF66 SYCP1 AC026248.1 CORO2A ALG10B GRHL1 VWA5B1 PARPBP ADAT2 RP11-586D19.1 KRABD5 ZNF701 MMS22L MYCBPAP CFAP221 CCDC77 EEF1B2P7 GTF2IP7 RAB11FIP4 TMPRSS11BNL RP11-570L14.1
NPM1P27 SMG1P2 HADHAP1 CEP57L1 LRRC74B EXOSC2 HNRNPA1P14 HMGB1P14 PAXIP1 LY9 CRX EEF1A1P32 LRRC19 RP11-480I12.9 METTL8 S100PBP DDX25 ADGRE4P STIL SLC28A2 HAMP GAPDHP72 OR7E94P PXYLP1 RPL19P20
PUS7L RP11-259P15.3 TERB1 HSP90AB4P RGPD3 ZNF90P3 ZNF557 IRGM HNRNPA1P35 PRDX3P1 ZNF667 ZNF321P USP49 ZNF99 ZNF200 MRPS17P1 AC111200.2 HSPA8P4 YWHAEP5 NPM1P29 PMCHL1 KLK10 ZNF549 NBPF25P CATSPERB
ZNF225 ACTG1P12 ZNF483 NBPF2P HSP90B2P ZNF829 CASP16P PARP1P1 ZNF616 ODAD2 RPL5P23 FLVCR1 ZNF440 RPL21P135 CFAP97D1 ATP1B1P1 TMPRSS11B GAPDHP25 CTCFL PTPN2 CTD-2010I16.1 TMPRSS12 EIF4BP5 NPM1P37 RNF222
TTC6 CYP4A11 LIN54 RP11-577H5.1 YBX1P10 POC1B HNRNPA1P16 GAPDHP60 HNRNPA1P50 BMS1P8 RPL10AP1 RPS4XP1 CIMIP5 CTD-2270N23.1 RP11-484L7.2 TNPO1P1 ZNF789 RPL5P9 DBF4B IAPP RP11-467H10.1 ZNF260 CCDC150 HSPA8P14 AC064850.4
ZNF234 STRC RP11-483G21.3 MPHOSPH9 HSD17B7 HMGB1P3 CCP110 AICDA RP11-294O2.1 SEC14L1P1 NPM1P25 ATP5F1AP3 TSEN2 ZNF813 SERBP1P6 GPALPP1 CCDC27 PROSER3 ZC3H14 LINC02898 ZFP42 HSPA9P1 UBE3AP2 MEFV RPL23AP58
